# Caudate atrophy

Organism: Homo sapiens
Source: Human Phenotype Ontology gene annotations

Genes with this phenotype in their diseases (15):
- ASNS (asparagine synthetase (glutamine-hydrolyzing)): congenital microcephaly - severe encephalopathy - progressive cerebral atrophy syndrome (OMIM:615574, 1/2)
- BSCL2 (BSCL2 lipid droplet biogenesis associated, seipin): Progressive encephalopathy-severe neurodegeneration-lipodystrophy syndrome (ORPHA:363400, occasional)
- FOXP2 (forkhead box P2): Isolated childhood apraxia of speech (ORPHA:209908, occasional)
- FTL (ferritin light chain): Neuroferritinopathy (ORPHA:157846, occasional)
- HTT (huntingtin): Huntington disease (ORPHA:399, occasional); Lopes-Maciel-Rodan syndrome (OMIM:617435, 1/1)
- JPH3 (junctophilin 3): Huntington disease-like 2 (ORPHA:98934, occasional)
- LONP1 (lon peptidase 1, mitochondrial): CODAS syndrome (OMIM:600373, 1/1)
- NDUFAF5 (NADH:ubiquinone oxidoreductase complex assembly factor 5): mitochondrial complex I deficiency, nuclear type 16 (OMIM:618238, 2/2)
- NEK1 (NIMA related kinase 1): amyotrophic lateral sclerosis, susceptibility to, 24 (OMIM:617892, 1/3)
- OPHN1 (oligophrenin 1): X-linked intellectual disability-cerebellar hypoplasia syndrome (ORPHA:137831, occasional)
- SLC2A3 (solute carrier family 2 member 3): Huntington disease (ORPHA:399, occasional)
- TIMM8A (translocase of inner mitochondrial membrane 8A): Mohr-Tranebjaerg syndrome (ORPHA:52368, occasional)
- TREM2 (triggering receptor expressed on myeloid cells 2): polycystic lipomembranous osteodysplasia with sclerosing leukoencephalopathy 2 (OMIM:618193, 2/6); polycystic lipomembranous osteodysplasia with sclerosing leukoencephalopathy 1 (OMIM:221770)
- TYROBP (transmembrane immune signaling adaptor TYROBP): polycystic lipomembranous osteodysplasia with sclerosing leukoencephalopathy 1 (OMIM:221770)
- VPS13A (vacuolar protein sorting 13 homolog A): VPS13A-related neurodegenerative disease (OMIM:200150, 2/2); Choreoacanthocytosis (ORPHA:2388, frequent)

Identifier: HP:0002340
Synonyms: Caudate degeneration
Parent terms: is a Atrophy/Degeneration involving the caudate nucleus
